Organism: Arabidopsis thaliana
Source: Gene Ontology annotations
Aspect: biological process
Evidence codes: IMP mutant phenotype

Genes annotated directly (1):
- AT3G57630 (exostosin family protein): involved in, IMP PMID:28358137

GO term: protein O-linked glycosylation via arabinose
A glycoprotein biosynthetic process starting with the covalent linkage of an arabinose via a beta-glycosidic bond to the oxygen atom of the hydroxyl group of a hydroxyproline in a protein, which can be further elongated with the sequential addition of sugar units resulting in the formation of a protein O-linked glycan.
Identifier: GO:0180063
Parent terms: is a protein O-linked glycosylation
